Relations of Homo sapiens PAX9 in MSigDB transcription factor motif sets, through Pathway Commons

PAX9 has its expression controlled by AR; GTF2A1; GTF2A2; JUN; LMO2; MYOD1; ONECUT1; STAT6; TCF3.